Organism: Aspergillus nidulans FGSC A4
Source: Gene Ontology annotations
Aspect: biological process
Evidence codes: IBA biological aspect of ancestor; IEA electronic annotation

Genes annotated directly (5):
- rvb2 (RuvB family ATP-dependent DNA helicase reptin): involved in, IBA; IEA
- rvb1 (RuvB family ATP-dependent DNA helicase pontin): involved in, IBA; IEA
- ANIA_01081 (NOPCHAP1/New4 family protein): involved in, IEA
- ANIA_02693 (uncharacterized protein): involved in, IBA
- ANIA_01448 (CCCH zinc finger protein): involved in, IBA

GO term: box C/D snoRNP assembly
The aggregation, arrangement and bonding together of proteins and a box C/D snoRNA to form a box C/D small nucleolar ribonucleoprotein (snoRNP) complex.
Identifier: GO:0000492
Synonyms: box C/D small nucleolar ribonucleoprotein complex assembly
Parent terms: is a small nucleolar ribonucleoprotein complex assembly
